# increased embryo size

Organism: Mus musculus
Source: Mouse Genome Informatics, Mammalian Phenotype annotations of single-gene genotypes

larger proportions of embryo compared to littermates or other controls (sensu Mus: up to E14, or the completion of organogenesis)

Genes whose perturbation gives this phenotype (7):
- Crb2 (crumbs family member 2): Crb2<tm1Vlcg>/Crb2<tm1Vlcg> PMID:22072575
- Gli3 (GLI-Kruppel family member GLI3): Gli3<Xt-J>/Gli3<Xt-J> PMID:9268579
- Gpc3 (glypican 3): Gpc3<Gt(Ex136)Byg>/Gpc3<Gt(Ex136)Byg> PMID:11431694
- Igf2r (insulin-like growth factor 2 receptor): Igf2r<tm1.1Rlj>/Igf2r<+> PMID:12507915; Igf2r<tm2Arge>/Igf2r<+> PMID:8806828; Igf2r<tm1Arge>/Igf2r<+> PMID:8806828; 2 more
- Pdgfra (platelet derived growth factor receptor, alpha polypeptide): Pdgfra<tm12.1Sor>/Pdgfra<+> PMID:19217431
- Ptch1 (patched 1): Ptch1<wig>/Ptch1<wig> PMID:21305688
- Vezf1 (vascular endothelial zinc finger 1): Vezf1<tm1Stmn>/Vezf1<+> PMID:15882861

Further genes annotated to more specific terms (1):
Smarcc2

Identifier: MP:0001699
Synonyms: enlarged embryo size
Parent terms: is a abnormal embryo size
Child terms with annotated genes: increased embryo weight (1)
